Organism: Homo sapiens
Source: Rat Genome Database disease ontology annotations
Further genes annotated only to more specific terms: 647
Evidence codes: EXP inferred from experiment

Genes annotated directly (1):
- RUNX2 (RUNX family transcription factor 2): EXP from CTD PMID:20357738

Disease: Stomatognathic System Abnormalities
Congenital structural abnormalities of the mouth and jaws, including the dentition.
Identifier: DOID:9006733
Synonyms: stomatognathic system abnormality
Parent terms: is a Stomatognathic Diseases; is a Congenital Abnormalities
Child terms with annotated genes: Mouth Abnormalities (306); Maxillofacial Abnormalities (507); Tooth Abnormalities (189)
